Gene list: Flumazenil
Species: Homo sapiens
Database: Harmonizome dataset CTD Gene-Chemical Interactions
Description: A 1,4-benzodiazepine that has formula C15H14FN3O3. (Chemical Entities of Biological Interest Ontology, CHEBI_5103)
Link: http://ctdbase.org/detail.go?type=chem&acc=D005442
Set type: chemical
Association: gene-chemical associations by manual literature curation
Measurement: association by literature curation

Genes (8):
- GABRB3 (gamma-aminobutyric acid type A receptor subunit beta3)
- SLC22A2 (solute carrier family 22 member 2)
- GABRA6 (gamma-aminobutyric acid type A receptor subunit alpha6)
- GABRG2 (gamma-aminobutyric acid type A receptor subunit gamma2)
- GABRA1 (gamma-aminobutyric acid type A receptor subunit alpha1)
- TSPO (translocator protein)
- GABRB1 (gamma-aminobutyric acid type A receptor subunit beta1)
- GABRA4 (gamma-aminobutyric acid type A receptor subunit alpha4)
